# regulation of activated CD4-positive, alpha-beta T cell apoptotic process (GO:1905399)

Organism: Homo sapiens
Source: miEAA, GO Annotations indirect mature

microRNAs (46):
hsa-miR-103a-2-5p, hsa-miR-103a-3p, hsa-miR-124-3p, hsa-miR-1273c, hsa-miR-1299, hsa-miR-138-5p, hsa-miR-152-3p, hsa-miR-152-5p, hsa-miR-15a-5p, hsa-miR-15b-5p, hsa-miR-16-5p, hsa-miR-194-5p, hsa-miR-195-5p, hsa-miR-200b-3p, hsa-miR-214-3p, hsa-miR-29c-3p, hsa-miR-324-5p, hsa-miR-326, hsa-miR-338-5p, hsa-miR-34a-3p, hsa-miR-34b-5p, hsa-miR-363-5p, hsa-miR-380-5p, hsa-miR-3977, hsa-miR-3978,
hsa-miR-424-5p, hsa-miR-4496, hsa-miR-4503, hsa-miR-4782-5p, hsa-miR-4790-3p, hsa-miR-497-5p, hsa-miR-513a-5p, hsa-miR-516b-5p, hsa-miR-570-3p, hsa-miR-5706, hsa-miR-593-3p, hsa-miR-601, hsa-miR-6128, hsa-miR-651-3p, hsa-miR-665, hsa-miR-6792-5p, hsa-miR-6838-5p, hsa-miR-708-5p, hsa-miR-875-3p, hsa-miR-885-3p, hsa-miR-940
